# CTD-2228K2.7

Organism: Homo sapiens
Source: miEAA, NPInter mature

microRNAs (89):
hsa-miR-103a-2-5p hsa-miR-106a-3p hsa-miR-10a-3p hsa-miR-10b-3p hsa-miR-1197 hsa-miR-1224-3p hsa-miR-1249-3p hsa-miR-125a-3p hsa-miR-125b-5p hsa-miR-129-2-3p hsa-miR-129-5p hsa-miR-130a-3p hsa-miR-130b-3p hsa-miR-134-5p hsa-miR-140-3p hsa-miR-142-3p hsa-miR-146a-3p hsa-miR-146b-5p hsa-miR-149-3p hsa-miR-152-3p hsa-miR-15b-5p hsa-miR-16-1-3p hsa-miR-184 hsa-miR-185-3p hsa-miR-18a-3p
hsa-miR-18b-5p hsa-miR-192-3p hsa-miR-193b-3p hsa-miR-195-3p hsa-miR-199a-5p hsa-miR-199b-5p hsa-miR-202-3p hsa-miR-205-5p hsa-miR-212-5p hsa-miR-215-5p hsa-miR-22-3p hsa-miR-27b-3p hsa-miR-296-3p hsa-miR-299-3p hsa-miR-301a-3p hsa-miR-301b-3p hsa-miR-3064-3p hsa-miR-3184-3p hsa-miR-320b hsa-miR-320c hsa-miR-320d hsa-miR-324-3p hsa-miR-326 hsa-miR-328-3p hsa-miR-330-3p
hsa-miR-339-5p hsa-miR-34a-3p hsa-miR-34c-5p hsa-miR-362-5p hsa-miR-3666 hsa-miR-370-3p hsa-miR-376c-3p hsa-miR-378f hsa-miR-378h hsa-miR-423-5p hsa-miR-424-5p hsa-miR-4295 hsa-miR-4306 hsa-miR-4319 hsa-miR-4429 hsa-miR-449a hsa-miR-449b-3p hsa-miR-454-3p hsa-miR-4644 hsa-miR-4735-5p hsa-miR-485-3p hsa-miR-491-3p hsa-miR-494-3p hsa-miR-497-3p hsa-miR-503-3p
hsa-miR-506-3p hsa-miR-532-3p hsa-miR-539-3p hsa-miR-551a hsa-miR-551b-5p hsa-miR-5590-3p hsa-miR-6504-3p hsa-miR-665 hsa-miR-670-5p hsa-miR-6884-5p hsa-miR-7153-5p hsa-miR-744-3p hsa-miR-760 hsa-miR-874-3p
